Organism: Sus scrofa
Source: Gene Ontology annotations
Aspect: molecular function
Evidence codes: IEA electronic annotation

Genes annotated directly (1):
- IP6K3: enables, IEA

GO term: inositol hexakisphosphate 6-kinase activity
Catalysis of the reaction: ATP + 1D-myo-inositol hexakisphosphate = ADP + 6-diphospho-1D-myo-inositol (1,2,3,4,5)pentakisphosphate.
Identifier: GO:0000831
Parent terms: is a inositol hexakisphosphate kinase activity
